Compound: iodoacetamide
Species: Homo sapiens
Database: DSigDB
Evidence: text mining of abstracts

Genes named with it (7):
- ALB (albumin): PMID 24375876, 21780080, 22670671, 23377914, 24417965, 21530773
- PRSS3 (serine protease 3): PMID 21567835, 24743420, 20659418, 20420461, 24279456, 20088569
- INS (insulin): PMID 23819749, 20423326, 24973725, 22664107, 22186872
- IL6 (interleukin 6): PMID 20094782, 20094782, 24046362, 23034271, 25001654
- HLP (hyperkeratosis lenticularis perstans): PMID 22194603, 22194603, 20026040, 24376769, 24376769
- CTSH (cathepsin H): PMID 20966088, 20056704, 24135870, 22439892, 21329361
- MPO (myeloperoxidase): PMID 24227950, 23349972, 22113967, 24169334, 20094782, 21615058
